Set: Neoplasms
Species: Homo sapiens
Database: Harmonizome dataset HuGE Navigator Gene-Phenotype Associations
Set type: phenotype
Association: gene-phenotype associations by automated GWAS curation
Measurement: genetic association by text-mining

Genes (865):
CASR, MIR27A, TBXA2R, TNNI3, PPP1R13L, MBTPS1, CLPTM1L, ABCC11, AKT3, CYP2C8, REG3A, SF3B1, IGFBP3, IGBP1, PON1, INS, XPC, RPS6KA5, SLC29A1, SHMT1, CBS, SMAD7, IL1A, HRH1, GSTM3,
HLA-B, APOC1, FGFR3, DLST, HNMT, PTGER1, MUTYH, MMP2, NAT1, KIR2DP1, TDP1, THRA, F2, PRKDC, HPGD, ERCC6, STAT3, MIR146A, PTGER4, ALK, DAP3, LTA, ADM, MYD88, CDH1,
BMP3, SOD2, CLU, LEP, BDNF, ALDH2, NT5C2, CYP2C19, ABCG8, ALDH3A1, APOA4, CCR5, AHR, OPRM1, MTR, DPYS, FTO, MMP9, CXCL12, GNAZ, BARD1, RMI1, LRP5, IL6R, CTNNA3,
CDKN1B, NUDT1, SCRIB, RAD52, TNFAIP1, MITF, DNMT3B, SULT1A1, POU2F1, TFB1M, CPT1A, MLXIPL, GRIK4, F3, NPY2R, FLT3, HINT2, MLST8, CNR1, IGF2, MSRA, PIK3C2A, NOS2, PLA2G7, TLR3,
PRKAB2, PDGFRB, GDF15, PRKAA1, PMS2, FBXW7, CASP10, SAA2, PHB1, GADD45A, DDIT4, GHRH, MBL2, MME, DCK, ARL11, SRF, CYP24A1, HTR2A, ADIPOR1, ERCC2, THBD, BCL2L1, MYLK2, PLAU,
EP300, HTR1A, ERBB2, PTGFR, APOBEC3B, STAT6, MIR218-2, ARNT, ERCC5, GRB2, ANTXR1, UGT1A4, GAD2, CCND1, SHB, REN, CYBA, MC1R, ESR2, IL1RN, CDK4, CCNI, IL1R2, CALR, POLI,
HMGCR, IL6, RBP4, TP53BP1, MAP2K1, ERCC4, HSPA1A, CD24, SST, MLX, CSK, CYP27B1, ABCA1, GSTT2, NOS3, APBB1, TPT1, RARB, HLA-E, TCF7L2, CNP, FGFR4, ITGB3, PTPN11, STK11,
PIK3C2B, MC4R, CYP3A4, EGR3, PTH1R, DRD2, CTLA4, BRCA1, ABCC8, APEX1, FANCC, ADH1B, PIK3CB, KIR2DL4, STAT1, TBXAS1, LCT, ACAT1, CYP4F2, CTNNB1, TLN1, EXO1, IL1R1, PSCA, ECE1,
BRSK1, MTOR, MTHFR, BRCA2, MIF, PGR, CYP26A1, IFNW1, CTSK, PTGS1, OR9Q2, KIR2DL5A, CFB, CIITA, AR, CFLAR, TGFBR1, IL10, PHEX, GAPDH, ELAC2, ELAVL2, ARHGEF7, PIK3C2G, GBA1,
EDNRB, KIR2DL3, ADRA2A, CDKN1A, CASP8, FGF23, VWF, DRD3, TSC1, PTPN13, F10, ABL2, HMOX1, AKT1S1, TP53, GC, HNF1B, UBQLN1, MED12, SLC30A8, CTSD, ADCY3, MSH2, ALOX5AP, XRCC1,
TGFB2, PSEN1, SOCS5, MDM4, GJA1, SLC5A8, CXCR2, SNAI1, MDM2, IFNGR1, CCNH, MMP3, EGFR, CTAG2, GHR, CYP1A2, SERPINA3, HTR3A, CYP19A1, RAD18, PIK3R4, PLCE1, COMT, FAS, SERPINC1,
KIR2DL2, TOX3, HLA-A, CASP3, CDA, SELENOP, FGA, ADH1C, FMO2, HRAS, CYP2A6, CHEK2, FGF1, PRKAA2, ERCC1, MCPH1, CHRM3, PIK3R3, SOCS2, CSNK1D, NRF1, LEPR, PPARA, POLR1G, VCAM1,
TRB, PTGES, AKT2, LIG1, MLH1, HNF4A, RTEL1, FGF4, ZPR1, ESRRG, CEBPD, MIR196A2, MIR499A, MUC1, TMEM258, CYP2B6, FUS, CRYBB1, MTAP, PRNP, XRCC6, POLG, SRD5A2, PIK3R5, LRRK2,
ASXL1, PSEN2, VKORC1, CCN3, KIR2DS3, PRKAG2, DPYD, KLRK1, BRIP1, TNFRSF6B, CD28, S100A6, MPO, FLT4, DRD4, PTGIR, MMP13, RAD51, PRKAG3, KMT2A, IGF1, CALCR, BCHE, CREBBP, RRM1,
IMPDH1, KIR2DS4, XRCC2, PLAT, EPHX1, XRCC4, ACACB, SPG7, MYCL, LRP2, RXRB, PTEN, GSTP1, HP, PIN1, TNFAIP2, FGF13, STN1, IGFBP6, EDN1, GCH1, MORC2, HLA-G, CYP1B1, GADD45G,
GH1, SCD, USF1, CEBPA, THADA, IRS2, PRKAB1, RPS6KA2, ACP1, SLCO1B3, BACE2, JAK2, ALOX5, PDGFRA, SULT1A2, MTHFD1, UCP3, PXN, CYP1A1, SPARC, PPARGC1B, GNAQ, GPX1, KIR3DP1, PRKN,
MTRR, HLA-C, PARD6A, SLC28A3, C5, IGFBP4, PXK, TCF12, CREM, MSR1, CACNA1A, RXRA, SLC2A1, LRAT, COL18A1, HSPD1, RARG, APOA1, SLC6A4, IGF2R, VDR, PAX5, EGR2, GSK3B, TLR4,
RNLS, PIK3CD, BRD8, KIR3DS1, RAD23B, AURKA, UGT1A1, TP53BP2, SOS1, CDKN2B, HINT1, FSHR, JAZF1, SMYD3, RNASEL, UGT2B10, TYMS, HSD17B2, NT5C3A, MLYCD, ESR1, PIK3R1, ITPA, ALOX15, PPARG,
CDKN2B-AS1, CBR1, CYP2E1, THRB, FGF10, A2M, C4B, CES2, NF1, TF, PWAR1, LDLR, RUNX2, CUL2, PCSK9, TLR9, GADD45B, C3, MAP4K3, IL17F, PSENEN, BACE1, APC, LCAT, KRAS,
XPA, CASC16, MET, BLM, IGFBP2, P2RY12, NRP1, HHEX, KRT82, STX1A, NR1H2, ITGA6, UGT2B7, ITGB2, TNFRSF11B, KIT, BMP4, SRSF2, MCM8, LMTK2, TFCP2, RAG1, KLRC4, NPPB, LRPAP1,
ITGA2B, PCSK1, TGFB1, FGFR1, NR1H4, ALPL, SNCA, HSD11B1, HMGCS1, EPHA6, PHACTR2, CPT1B, IGFBP1, RICTOR, LTC4S, INSIG1, JAK1, IDE, GLDC, FGG, PLA2G4A, ABCB4, APEH, CCR2, LCN1,
CCL5, ENPP2, NBN, IGFBP5, ADRB2, MAPKAP1, CD40LG, CMPK1, SERPINE1, IRS4, SPOP, CYP11B2, IL3, NFKB1, PRKAG1, FOXL1, OPRK1, FGFR2, MTA1, ANKK1, ADIPOQ, CUBN, DHFR, COL1A1, CHAT,
SLCO1B1, SOCS1, TNFSF11, MIR662, HLA-DRB1, CETP, XKR4, PTGS2, TOP3A, CCL2, HTR3B, PRKACB, FGF3, ARF1, LIN28B, SMAD4, TMBIM6, SNAP25, ELN, VEGFA, F13A1, FMO3, PLA2G2D, ATR, SCAP,
PIK3C3, PTH, TNFRSF1A, VAMP2, LRP1, PPARD, TNFRSF1B, TOP1, FRA1H, VTI1A, U2AF1, RARA, SLC22A2, CXCL8, EPHA5, TACR1, MYC, ABCA4, GSTM1, LAPTM4B, TIMP1, CD9, ARHGEF10, CYP46A1, KIR2DL1,
CDKN2A, EGF, MSH6, BLMH, ATP2B1, BIRC5, TLR2, SREBF1, HTR3C, VTI1B, PTBP1, APOB, TXNDC5, CD14, AKT1, FGF2, OGG1, TERC, RAD21, KDR, APOC3, ABCC1, KIR3DL1, TTPAL, NAT2,
NQO1, VHL, EPHA4, PTGIS, CYP3A5, PTGER3, DDIT4L, NFRKB, AGT, ALDH1A1, NCOA2, LHCGR, PCSK2, CD86, SCARB1, ADRB3, NAF1, TSC2, KIR3DL3, IL12B, PALB2, KIR2DS5, CPE, KIR3DL2, SH3GLB1,
NOD2, IL13, MMP1, APH1B, HSD17B3, PPP2CA, AGTR2, RPS6KA3, HNF1A, ACYP2, PPARGC1A, CASP9, CEP135, ACE, BRAF, SAA1, TRAF5, OPRD1, SLC36A1, RIC1, KIR2DS2, PDE8B, CREB1, NPC1, ZNF311,
NCSTN, HTR3D, TPMT, NR3C1, SLC2A4, CBR3, PIK3CA, USF2, WRN, VGF, EPHX2, SHBG, FADS1, ALAD, TNFRSF10A, TRAF6, CYP17A1, FOXL2, MGMT, CRP, ARRB2, KLF5, TRIB3, LPL, RPS6KB1,
AGTR1, TRAF3, PRDM2, MAP2K2, IL2, GSTT1, MAPK1, ANKMY1, LIPC, GHRHR, TRAF4, SPP1, SOD1, MMP16, POU5F1B, SLC6A3, RPS6KA6, KIR2DS1, F5, ADH1A, PTPRD, HIF1A, HOXD13, ADIPOR2, DCTD,
CHRM5, UGT1A10, NKAIN3, APH1A, RPS6KA1, GSTA1, HFE, LTB4R, HTR3E, ALOX12, EIF4EBP2, PIK3CG, BMP1, GCK, FAT4, MTA3, SLC28A1, GSTM2, TERT, TRAF1, ABCG2, UGT1A6, TNFRSF11A, PRKCI, TNF,
IL16, AOX1, BAK1, MAPT, MMP19, CYP2D6, IL17A, IRS1, TFAM, SLC22A1, IL23R, CST3, GALNT9, PTPRJ, APOE, PON2, PTPN1, ENPP1, IL11, CSF1, CDKN1C, APOA5, PROZ, CX3CR1, BGLAP,
PTGER2, IGF2BP2, FGB, PEA15, RPS6KB2, CX3CL1, IL18, F7, ADRB1, BAX, TFAP2B, KCNJ11, ABCC2, ADRA1A, RET, LIG4, VAMP3, CYP2A13, FCGR2A, MIR149, ATM, SELP, RPTOR, CCR1, ABL1,
IL18R1, TAF1, TFB2M, VLDLR, IGF1R, OLR1, DGAT1, TUSC1, PIP4K2B, CYP2C9, CAMTA1, CDH11, AXIN2, TP63, SELE, BUD13, CDKAL1, SOX3, RHBDF2, CASP7, GPAM, FRK, RHEB, TIMP2, XRCC3,
ABCB1, IFNG, IL12A, POSTN, CAPN10, TTPA, FASLG, RPS6KA4, APBB2, POMC, LINGO2, CD80, ICAM1, PARP1, IL1B, BMP7, NRAS, EDNRA, TNFSF13B, PDPK1, IL4, GPC1, RXRG, BRAP, PHLDA3,
TNFAIP3, UGT1A7, TRAF2, MMP7, UGT1A9, KEAP1, TP73, CSF2, ACTN3, KAT2B, COMP, SLC10A2, PIK3R2, HMGCS2, PHF12
